Organism: Homo sapiens
Source: Harmonizome dataset GeneSigDB Published Gene Signatures
Set type: PubMedID
Association: gene-PubMedID associations by PubMedID of publication reporting gene signature
Measurement: association by data aggregation

Genes (197):
A1BG, A2M, AADAC, AAMP, AANAT, AARS1, ABAT, ABCA1, ABCA2, ABCA3, ABCA4, ABCB7, ABCF1, ABL1, ABL2, ABR, ACAA1, ACACA, ACACB, ACADL, ACADM, ACADS, ACADSB, ACADVL, ACAN,
ACAT1, ACAT2, ACHE, ACLY, ACO1, ACO2, ACOX1, ACP1, ACP2, ACP3, ACP5, ACR, ACRV1, ACTA1, ACTA2, ACTB, ACTC1, ACTG1, ACTG2, ACTL6A, ACTN1, ACTN2, ACTN3, ACTN4, ACVR1,
ACVR1B, ACVR2A, ACVR2B, ACVRL1, ACY1, ACYP1, ACYP2, ADA, ADAM10, ADAR, ADARB1, ADARB2, ADCY1, ADCY2, ADCY3, ADCY5, ADCY6, ADCY7, ADCY8, ADCY9, ADCYAP1, ADCYAP1R1, ADD1, ADD2, ADD3,
ADH1A, ADH1B, ADH1C, ADH4, ADH5, ADH6, ADH7, ADK, ADM, ADORA1, ADORA2A, ADORA2B, ADORA3, ADPRH, ADRA1A, ADRA1B, ADRA1D, ADRA2A, ADRA2B, ADRA2C, ADRB1, ADRB2, ADRB3, ADSL, ADSS2,
AEBP1, AFF3, AFM, AFP, AGA, AGER, AGL, AGRP, AGT, AGTR1, AGTR2, AGXT, AHCY, AHR, AHSG, AIF1, AK1, AK2, AK4, AKR7A3, ALDH6A1, ALYREF, ANKRD30A, ANXA9, AP1B1,
AP1G1, AP2A1, AP2A2, AP2B1, APLNR, ASIC1, ASIC2, BBS1, C1orf162, CPEB2, CRISP1, CRYBG1, CSAD, CSTA, CTSC, DNAJC12, ELOVL2, EML2, ENPP5, EPSTI1, ERBB3, ESR1, FAM110C, FBXL16, FLNB,
FOXA1, FSIP1, FYB1, GAL3ST4, GATA3, GIMAP4, GLI3, GREB1, GRK2, GRK3, IL10RA, IRS1, ITPR1, JAG1, KIAA0319L, LY96, LYN, MAST4, MIGA1, MYB, MYLIP, MYO5C, NAT1, NAT2, NHSL3,
NR0B1, NUBPL, PARP1, PARP4, PLIN2, ROGDI, RPS23, S100A8, S100A9, SERPINA3, SLC44A4, SLC7A8, SOWAHC, SYT13, TCEA3, THSD4, TLE5, TMC4, TMEM125, TRAC, UCP2, VAV3

Gene set: 19010862-TableS2
Study: PMID:19010862
Link: http://genesigdb.org/genesigdb/signaturedetail.jsp?signatureId=19010862-TableS2
